centriole replication
Mus musculus, miEAA, miRPathDB GO Biological process mature

microRNAs (3):
- mmu-miR-206-3p
- mmu-miR-222-3p
- mmu-miR-1a-3p
